# PLACK syndrome

Organism: Xenopus laevis
Source: Alliance of Genome Resources disease annotations
Evidence codes: IEA electronic annotation

An skin disease characterized by peeling skin in association with leukonychia, acral punctate keratoses, cheilitis, and knuckle pads that has material basis in homozygous mutation in the CAST gene on chromosome 5q15.

Associated genes (2):
- cast.L (calpastatin L homeolog): implicated via orthology, IEA based on CAST (Hsa)
- cast.S (calpastatin S homeolog): implicated via orthology, IEA based on CAST (Hsa)

Identifier: DOID:0070526
Synonyms: CAST-RELATED CONDITION; PEELING SKIN-LEUKONUCHIA-ACRAL PUNCTATE KERATOSES-CHEILITIS-KNUCKLE PADS SYNDROME; peeling skin with leukonychia, acral punctate keratoses, cheilitis, and knuckle pads; PLACK
Parent terms: is a peeling skin syndrome; is a keratosis; is a cheilitis; is a Leukonychia Totalis
